Gene list: Regulation of Vascular Endothelial Growth Factor Receptor Signaling Pathway (GO:0030947)
Species: Homo sapiens
Database: Enrichr library GO Biological Process 2026
Set type: genes annotated to a Gene Ontology biological process
Resource: http://www.geneontology.org/

Genes (27):
- EPN2 (epsin 2)
- PRKD2 (protein kinase D2)
- HHEX (hematopoietically expressed homeobox)
- VTN (vitronectin)
- HGS (hepatocyte growth factor-regulated tyrosine kinase substrate)
- MMRN1 (multimerin 1)
- GRB10 (growth factor receptor bound protein 10)
- PTPN1 (protein tyrosine phosphatase non-receptor type 1)
- NRP1 (neuropilin 1)
- MT3 (metallothionein 3)
- PRKCB (protein kinase C beta)
- NEDD4 (NEDD4 E3 ubiquitin protein ligase)
- ITGB3 (integrin subunit beta 3)
- TMEM204 (transmembrane protein 204)
- MMRN2 (multimerin 2)
- ITGA5 (integrin subunit alpha 5)
- CADM4 (cell adhesion molecule 4)
- ROBO1 (roundabout guidance receptor 1)
- HIF1AN (hypoxia inducible factor 1 subunit alpha inhibitor)
- DAB2IP (DAB2 interacting protein)
- PDCD6 (programmed cell death 6)
- IL1B (interleukin 1 beta)
- VEGFB (vascular endothelial growth factor B)
- HIF1A (hypoxia inducible factor 1 subunit alpha)
- DLL1 (delta like canonical Notch ligand 1)
- ARNT (aryl hydrocarbon receptor nuclear translocator)
- EMILIN1 (elastin microfibril interfacer 1)
